response to peptide hormone
Arabidopsis thaliana, Gene Ontology annotations

Any process that results in a change in state or activity of a cell or an organism (in terms of movement, secretion, enzyme production, gene expression, etc.) as a result of a peptide hormone stimulus. A peptide hormone is any of a class of peptides that are secreted into the blood stream and have endocrine functions in living animals.

Identifier: GO:0043434
Synonyms: response to peptide hormone stimulus; response to polypeptide hormone stimulus
Parent terms: is a response to hormone; is a response to nitrogen compound; is a response to oxygen-containing compound
Child terms with annotated genes: response to growth hormone (1)
Aspect: biological process
Evidence codes: IBA biological aspect of ancestor; IEP expression pattern; IMP mutant phenotype

Genes annotated directly (4):
- AT1G34320 (Ikzf5 (DUF668)): involved in, IMP PMID:25062973; IBA
- AT2G12646 (PLATZ transcription factor family protein): involved in, IEP PMID:31801996; IBA
- AT1G30755 (elongation factor G, putative (DUF668)): involved in, IMP PMID:25062973; IBA
- AT5G08660 (D-lactate dehydrogenase (DUF668)): involved in, IMP PMID:25062973; IBA

Further genes annotated to more specific terms (1):
- ERD9 (Glutathione S-transferase family protein)
